Organism: Homo sapiens
Source: Enrichr library PFOCR Pathways 2023
Set type: genes read from a pathway figure of a published paper
Resource: https://pfocr.wikipathways.org/

Genes (43):
BIRC7, RBCK1, ZFP639, MAFF, SH3GL1, MAFK, NMT2, GOLGA3, NEUROG1, GADD45B, PDE10A, YWHAZ, EIF4G2, DSN1, OPRD1, PHOX2A, PPARA, STK24, ZBTB2, TREX2, MARS1, IL1B, PEX14, PICALM, FOSL1,
ADD2, EIF2AK3, FOSB, CTNNB1, PPP3CA, EIF4B, CNOT3, PSIP1, PXN, MIS12, ZNF639, CAST, ALX1, GAK, JUND, NFIC, NCOR2, CNP

Gene set: PMC6507454 F5
Study: PMC6507454
